MP:0004462 small basisphenoid bone
Mus musculus, Enrichr library MGI Mammalian Phenotype 2017

Set type: genes associated with a phenotype

Genes (12):
Bmp7, Cdon, Fgfrl1, Foxc1, Gli3, Ltbp1, Mir140, Nkx3-2, Ptch1, Runx2, Ski, Tmem107
